Organism: Gallus gallus
Source: Gene Ontology annotations
Aspect: molecular function
Evidence codes: IBA biological aspect of ancestor; IEA electronic annotation

Genes annotated directly (5):
- PCTP (phosphatidylcholine transfer protein): enables, IBA; IEA
- PITPNA (phosphatidylinositol transfer protein alpha): enables, IBA
- PITPNB (phosphatidylinositol transfer protein beta): enables, IBA; IEA
- PITPNM1 (phosphatidylinositol transfer protein membrane associated 1): enables, IBA
- PITPNM2 (phosphatidylinositol transfer protein membrane associated 2): enables, IBA

Further genes annotated to more specific terms (11):
- ATP8B1 (ATPase phospholipid transporting 8B1)
- ABCA1 (ATP binding cassette subfamily A member 1)
- ATP10B (ATPase phospholipid transporting 10B (putative))
- ABCA3 (ATP binding cassette subfamily A member 3)
- ABCG1 (ATP binding cassette subfamily G member 1)
- ABCB1 (ATP binding cassette subfamily B member 1)
- ATP8B4 (ATPase phospholipid transporting 8B4 (putative))
- ATP10A (ATPase phospholipid transporting 10A (putative))
- ABCA7 (ATP binding cassette subfamily A member 7)
- ABCB1LA (ATP-binding cassette, sub-family B (MDR/TAP), member 1-like A)
- ATP8B2 (ATPase phospholipid transporting 8B2)

GO term: phosphatidylcholine intramembrane carrier activity
Enables the transport of phosphatidylcholine from a region of a membrane to a different region on the same membrane.
Identifier: GO:0008525
Parent terms: is a intramembrane lipid carrier activity
Child terms with annotated genes: phosphatidylcholine floppase activity (5); phosphatidylcholine flippase activity (6)
